Organism: Rattus norvegicus
Source: miEAA, miRWalk GO mature

microRNAs (2):
- rno-miR-124-3p
- rno-miR-18a-5p

microRNA set: GO0006111 regulation of gluconeogenesis
